Drugs, Chinese Herbal
Homo sapiens, Harmonizome dataset CTD Gene-Chemical Interactions

Link: http://ctdbase.org/detail.go?type=chem&acc=D004365
Set type: chemical
Association: gene-chemical associations by manual literature curation
Measurement: association by literature curation

Genes (128):
SMAD3 NCOA2 NOS2 GPT CTNNB1 PRKACA CCNA2 NFKBIA MAPK9 IL4 JUN IL12B PCNA ATP2A2 SOD1 BCL2L1 MCL1 MAPK3 MYC ATF3 ACTA2 NPHS1 ADRB1 CD68 TYRP1
STAR SLC22A1 PARP1 ATF2 MITF IKBKB CASP9 CYP1A2 SELE FOS IL2 ACHE ESR1 AFP TIMP1 IL6 CAT CASP8 SLC22A2 CYP1A1 DUSP1 DDIT3 RELA SLC2A9 CREM
HRAS CHUK CDH1 CD40 PDIA3 IL12A EPO SLC22A4 SLC22A5 CYCS SRC CYP19A1 MPO FAS RIDA CD83 RELB NFKB1 NFKB2 CREBBP IL10 NPPA IGF1 GPX1 ICAM1
PMAIP1 TIMP2 CSF2 MAPK14 CD86 IL5 MMP2 TNF CCNE1 BID PGR BCL2 NFE2L2 CCND1 PPARA TGFB1 CCND2 MMP14 SYK IL1B LEP PTGS2 HMOX1 TP53 AKT1
SLC22A6 CD80 DCT IRF3 TYR CASP3 VCAM1 CCND3 ESR2 CYP11A1 AGTR2 SLC22A12 MAPK1 SMAD7 CASP6 LEPR BAX AGT IFNG SPP1 FOSL1 MAPK8 ADRB2 ALOX5 TERT
GLUL NPHS2 NR1I2
